ABpla(WBbt:0006341)
Caenorhabditis elegans, WormEnrichr library Anatomic Associations WormBase 2018

Set type: genes associated with an anatomical structure

Genes (19):
- ceh-13 (Homeobox protein ceh-13)
- hlh-25 (Helix-loop-helix protein 25)
- hlh-26 (Helix-loop-helix protein 26)
- hlh-27 (BHLH domain-containing protein)
- hlh-29 (BHLH domain-containing protein)
- inx-3 (Innexin-3)
- mes-3 (Polycomb protein mes-3)
- mom-2 (Protein mom-2)
- mrg-1 (Mortality factor related protein 1)
- nhr-2 (Nuclear hormone receptor family member nhr-2)
- plp-1 (Transcriptional activator plp-1)
- ref-1 (Regulator of fusion ref-1)
- scc-1 (Sister chromatid cohesion protein 1)
- sdz-33 (F-box associated domain-containing protein sdz-33)
- sdz-36 (SKN-1 Dependent Zygotic transcript)
- sdz-4 (F-box domain-containing protein)
- sun-1 (Sun domain-containing protein 1)
- ten-1 (EGF-like domain-containing protein;Teneurin-1;Tox-GHH domain-containing protein)
- wee-1.1 (Membrane-associated tyrosine- and threonine-specific cdc2-inhibitory kinase wee-1.1)
